Organism: Mus musculus
Source: Enrichr library ChEA 2022
Set type: target genes near binding peaks of a transcription factor in ChIP experiments
Resource: https://maayanlab.cloud/chea3/

Genes (1363):
Pcmtd2, Slc16a9, Senp7, Usp38, Ncaph, P2ry13, Mitf, Nbr1, Srebf2, Myo1b, Clcn2, Sox6, Tmem33, Orm1, Rps11, Rps20, Cap1, Atpaf1, Hax1, Sp2, Slc38a1, Nfkbia, Pnpla6, Phyh, Ep300,
Cltc, Cenpo, Bzw2, Atp8a2, Prpf39, Zfp90, Ovol1, Sult1a1, Mrpl47, Vit, Nme1, Myh4, FUT10, Smyd2, Bmpr1a, Sec23b, Sri, Ldhal6b, Clptm1l, Oplah, Paics, Rab10, Gnas, Upp1, Psap,
Cldn11, Usp46, Atox1, Prr14, Baz1b, Frrs1, Capn6, Meis1, Btn1a1, Med31, Ifnk, Leap2, Rufy2, Lzts2, Anapc13, Mrpl10, Fgf7, Osgepl1, Phf12, Elf5, Fem1a, Fnbp4, Snapc3, Stk25, Klf3,
Fntb, Psma3, Nfia, Scgb3a1, Kif12, Efna4, Rpl7, Tpcn2, Uap1, Ganab, Slc39a10, Plekhg1, Igsf3, Gab2, Ctsl, Dmrt1, Samhd1, Slc36a3, Ogt, Ccr5, Slc9a6, Rtn2, Sfpq, Igbp1, Galnt3,
Fancl, Glo1, Sesn3, Msh4, Clnk, Tmem154, Nab1, Bccip, Pofut2, Ankrd28, Banp, Plekhh3, Gcm1, Gpx3, Eno1, Mcm3, Gdpd5, Cdc6, Tle1, Itgb3bp, Ppp1r7, Mrps14, Bbx, Rb1cc1, Gjc1,
Bbs5, Sart3, Zc3h8, Akt1s1, Add3, Appbp2, Heatr3, Cox8a, Spdef, Robo1, Trdmt1, Galk1, Chka, Nat10, Tgfbr3, Cnnm2, Rab36, Clic1, Rad54l, Adm, Ppp6c, Man1a2, Gmppa, Nfatc2, Boc,
Arnt, Zbtb20, Nefl, Cask, Ctsf, Cxxc1, Arhgap11a, Folr1, Anxa4, Chchd3, Gtf2a1, Rbm4, Spock1, Klhl2, Als2, Bet1, Nfat5, Asxl2, Cdc42ep3, Pelp1, Cdkn1b, Snn, Zswim1, Slc24a3, Ncapd3,
Sox3, Pla2g4a, Exosc2, Ftsj3, Ccdc63, Flrt3, Myl3, Mtus1, Chst9, Sh3tc2, Pcbp1, Mrpl11, Tmem161b, Kif1b, Lcorl, Prps1, Ccni, Osbpl3, Ptk6, Slc37a3, Cldn12, Cdca7, Tcf21, Srbd1, Hspa9,
Calm1, Cotl1, Gpr21, Ppme1, Tlr1, Mettl3, Stk16, Zbtb1, Tmem116, Nherf2, Ammecr1, Ryr2, Sh3pxd2b, Zranb1, Osr2, Ppm1k, Bola1, Scnn1g, Col27a1, Wipi2, Cdk5rap2, Adamts10, Prpf18, P4ha2, Pura,
Ddx1, Ikbkb, Samm50, Ppm1b, Crh, Nup160, Psmc4, Strn3, Slc38a4, Nup35, Ddx19a, Masp1, Zfyve1, Klb, Thbs1, Mrpl1, Ing4, Cirbp, Pcdhga1, Ppp2r5b, Cp, Plscr2, Sdhc, Tsn, Mchr1,
Fbxo15, Slc39a4, Polr2i, Rpl27a, Tfb1m, Eda, Map4k4, Dact1, Ctf1, Snx10, Cmklr1, Ect2, Nr5a2, Ranbp10, Fbxl13, Sall4, Atp6v1f, Gnai3, Kcnk13, Fyn, Odc1, Snx16, Ube2g1, Pacsin2, Wiz,
Hes1, Gja1, Krtap5-1, Sdf4, Rpl23a, Cdk2, Adcy8, Nr2e3, Suclg2, Tmem160, Tm9sf4, Fbxo36, Ei24, Nudt2, Fem1b, Sesn2, Nr1i2, Prkab1, Cdkn2a, Mme, Scfd1, Ghrh, Tmem123, Sp1, Pde8a,
Cpeb4, Rab5b, Kpna3, Nsmaf, Islr2, Timm9, Marcks, Tlr4, Parp16, Rnf5, Wnk1, Ndufs1, Ncoa1, Adk, Tacc2, S100a1, Hand1, Chfr, Mbnl2, Pdcd1lg2, Cdc20, Celsr3, Dnm1, Laptm4a, Tbc1d1,
Polr2a, Shmt1, Prpf4b, Rap2b, Tspyl2, Aard, Pdpk1, Btg2, Ap1s3, Tmed10, Pgam2, Syt3, Ap2m1, Rab11fip5, Wdr3, Maea, Qrich2, Aff4, Rev3l, Derl1, Nuak1, Col4a1, Ankrd50, Brf1, Smarcad1,
Pgr, Krt23, Dcun1d1, Hbs1l, Dus3l, Uqcrh, Tead4, Mybl2, Rab11b, Tns4, Zfyve27, Ing3, Colec10, Myh9, Mtmr9, Nfe2l1, Nrf1, Brd1, Irf2bp1, Pepf, Ppp2r1b, Smarcal1, Sp5, Prss12, Rpl10, Ccr2,
Fkbp4, Irf2, Tmem161a, Xrcc4, Ankrd46, Cox4i1, Dcun1d4, Shcbp1, Wasf1, Cd300lg, Wdr1, Rpl3, Clcn3, Kifc3, Tor3a, Asb4, Slc16a13, Actg1, Rabepk, Wsb1, Saxo6, G6pc2, Ppp1r10, Gsk3a, Ephb4,
Btc, Anxa10, Mmp13, Rnd1, Slc38a12, Marcksl1, Bsdc1, Glipr1, Hrg, Pcdhga6, Tlr3, Gramd1a, Rplp2, Bnip3, Rai1, Nosip, Nolc1, Bub1b, Btn2a2, Porcn, Gcnt2, Gprc5c, Prepl, Cryzl1, Abcc5,
Kcnn2, Pdhb, Lgi1, Commd10, Nek8, Pcdhgc4, Mmp7, Suv39h1, Sv2b, Zcchc8, Vps36, Fbxo28, Ntf3, Phyhipl, Chd6, Rab20, Serinc5, Vipr2, Ccnt1, Pafah2, Xpo7, Itpr3, Senp3, Ap2s1, Gtf3c4,
C9, Fcho2, Aqp7, Alkbh8, Fkbp1a, Polr2k, Pdgfra, Serpinh1, Rabep1, Apcdd1, Msx2, Gtpbp10, Ostf1, Carhsp1, Erh, Ptn, Actr1b, Mat2a, Slc12a9, Nol3, Pgs1, Chrna5, Tsen2, Cog3, Tmem11,
Mkks, Actl7b, Tbx19, Gga2, Hbp1, Smyd3, Acp2, Lemd2, Dnase1, Gss, Ech1, Rabggtb, P2rx4, Cabyr, Eral1, Tsnax, Zdhhc15, Xylt2, Ptp4a2, Sema6a, Rps16, Tor1aip1, Dnaja2, Fth1, Rpl31,
Eef1a1, Gabpb2, Lrig3, Baalc, Clps, Crygd, Coq3, Adh7, Bcas3, Prickle1, Mrps18c, Eea1, F13b, Adam19, Rab24, Gpr143, Xpo6, Slc23a2, Hexim1, Zfand6, Rhpn2, Ezh1, Slc2a4, Cops6, Ccdc124,
Acadm, Vps37c, Pkig, Slc7a5, Lpp, Il6, Trim7, Ube2d3, Ptpre, Pigb, Mynn, Klf6, Spesp1, Sulf1, Arg1, Spag7, Pnrc1, Capn7, Cks1b, Cdh15, Sel1l, Bmper, Trpa1, Clptm1, Casq2,
Ptprk, Rfxap, Gpsm3, Slc4a1ap, Src, Rpa2, Rab3il1, Muc19, P4ha1, Ubl5, Zbtb44, Mrpl40, Ndufa6, Tmsb10, Baiap2, Agxt2, Specc1, Thap2, Sord, Galp, Tcf4, Gadd45a, Ap1s1, Acot7, Gpsm2,
Per2, Anxa1, Ly96, Uchl3, Mapk8, Rpusd2, Zc3hc1, Sap18, Npy1r, Med25, Sash1, Ppl, Pex19, Hdac6, Ggps1, Rbmx, Asph, Neil2, Map1lc3b, Pdk2, Plekhf2, Pdzd7, Flrt2, Zyg11b, Srpk2,
Kcnk6, Acvr2a, Robo2, Pnrc2, Slc25a4, Snx4, Zfp91, Heatr1, Cnot8, Ptprb, Pdia4, Opa3, Timm22, Ddx3x, Dennd2c, Hmg20a, Msgn1, Cul4b, Etf1, Rgs4, Gtpbp3, Ankfy1, Oip5, Chgb, Mrpl35,
Thumpd1, Ncaph2, Nudcd1, Incenp, Tpm4, Snx9, Atp6v1b2, Epha4, Txndc11, Glud1, Bcl2l11, Rps3, Aloxe3, Pou4f3, Tmem131, Rrs1, Tnks, Tbc1d24, Gfpt2, Cfl1, Flcn, Bcar1, Id4, Ccnt2, Ptov1,
Snf8, Stard13, Srrm1, Morf4l1, Cd46, Krt13, Gria4, Zbtb16, Mtif2, Rbm4b, Sstr4, Idh1, Mtch2, Tyw2, Tspan9, Pmp22, Lama1, Rpl41, Gtf2a2, Wwc2, Top3a, Slc2a1, Shh, Tomm40, Foxa2,
Slc8a1, Ntn1, Ank3, Zbtb24, Mael, Lipg, Emg1, Mkln1, Mrpl52, Trappc3, Ssr3, Pank1, Nek7, Cfl2, Dpagt1, Nrp1, Isl2, Pmvk, Galc, Gpr180, Ttc14, Ier2, Ctdspl, Ttk, Tmem177,
Atp6v0d1, Glg1, Mttp, Med6, Tardbp, Cd47, Zcwpw1, Adprhl1, Prrg4, Hoxc9, Slc1a3, Cpeb3, Hk2, Mycn, Arhgap10, Katnb1, Ercc1, Gsta4, Ppm1l, Osbpl1a, Usp43, Snx5, Mrps17, Gnl3l, Kl,
Sla, Lyrm1, Tssk6, Smyd4, Wdfy2, Vcpip1, Tmem70, Mtf2, Slc34a2, Itgb6, Stil, Trim25, Ptk2, Pcolce2, Usp11, Drd3, Eya3, Tmem81, Cox18, Syncrip, Utrn, Sipa1, Csnk1g2, Ercc4, Slc30a10,
Ccnd2, Cntnap2, Fip1l1, Nfkbiz, Slc40a1, Psmd1, Bcat2, Igsf8, Ints2, Hsd17b7, Tmed8, Tmem101, Polg, Cct6b, Sipa1l1, Fgfr2, Ncapd2, B3gat2, Snrpb2, Plat, Sbds, Slc4a9, Ankrd39, Mxd1, Lnpep,
Lmnb1, Tmem60, Pola2, Sf3b2, Etv1, Msh6, Ebpl, Ptma, Tbce, Pabpn1, Cradd, Ehf, Msra, Tm4sf20, Fthl17e, Pitx2, Id1, Atxn7l1, Clec4d, Rnf103, Nr2c2, Sf3b1, Uck2, Ugcg, Nasp,
Cyb5d2, Ahctf1, Cst3, Tbc1d19, Tex2, Ppia, Arfgap1, Kif2a, Ctsb, Rin2, Rps26, Ggnbp2, Wdr74, Cda, Serac1, Abhd4, Rufy3, Mmd, Nucks1, B4galt6, Nudt12, Lztr1, Klhl25, Bace2, Ogn,
App, Snx6, Arrb2, Frat1, Ier5l, Trib1, Nmt1, Col4a2, Sox17, Cited2, Nrp2, Rbbp5, Acp1, Pdlim1, Fastkd2, Phospho2, Slc36a4, Ahsa1, Per1, Cstf2t, Gsk3b, Dnmbp, Irs1, Cox7b, Egflam,
Yif1a, Etfdh, Rab15, Shoc2, Rpl38, Vangl1, E2f3, Hip1r, Ppm1a, Eif4e2, Fat4, Irx6, Cish, Gab1, Plcg1, Smoc1, Nf1, Psmb5, Six6, Zcchc9, Tbl1xr1, Clcn5, Aurkb, Pex7, Prkcsh,
Nxph1, Gpc6, Idua, Pik3c2a, Pigc, Rbpms, Rps5, Ppp1r16b, Aldh18a1, Sod1, Ndufc1, Tmem44, St3gal6, Tiprl, Mtmr7, Ubr2, Hoxd8, Tmprss2, Phldb2, Rpl13a, Sostdc1, Pole4, Muc6, Smad2, Ndufs4,
Mmp20, Onecut2, Ccnk, Atpaf2, Gng12, Msh2, Akap6, Ing1, Pdcl3, Acot9, Pou2f3, Rnase4, Pigr, Atp1b1, Ylpm1, Pigv, Sp8, Anapc1, L3mbtl3, Tceal8, Sumo1, Cenpl, Fbxl19, Ccar1, Brms1, Brms1l,
Atf7ip, Arl2, Rps27, Camk1d, Asb17, Ifitm2, Acin1, Med4, Psen2, Aptx, Npm2, Nup88, Sh3kbp1, Pcmtd1, Supt5, Rffl, Abcc4, Tex12, Tor1a, Cox7a2, Rai14, Fcrla, E2f6, C3ar1, Tnfrsf21,
Tagln2, Acox1, St3gal1, Alg3, Peg3, Alg12, Slc39a14, Ndufs2, Sh3bp4, Slc25a3, Elavl2, A4gnt, Pcdhb16, Abcd3, Rrm1, Rasa2, Lrrc1, S100g, Sdad1, Ldb1, Ncln, Thrsp, Arl8b, Slmap, Sphk2,
Fkbp7, Sox13, Pmm2, Tfpt, Ddc, Arsi, Entpd3, Gata4, Map2k4, Abcc1, Tesk2, Zfp28, Ndrg3, Nudcd3, Gipc2, Emb, Pmpcb, Vgll1, Herc4, Pdpn, Gtf2h4, Rad23a, Rnf128, Trim52, Elavl4,
Cct7, Lamc1, Creb3l2, Bub3, Map2k3, Aplp2, Dhx38, Psmd8, Hyal2, Eef2, Rfc4, Stx6, Gdi1, Vkorc1l1, Frs2, Frzb, Bysl, Dab2, Flot2, Cald1, Msrb3, Mgst2, Rnf170, Mrpl2, Fhl2,
Brwd1, Clic6, Usp5, Lifr, Hcfc1, Junb, Aftph, Rbms2, Fos, Cxcl5, Hdgf, Mrpl53, Pes1, Lsm3, Alad, Rpsa, Ythdf3, Cebpe, Slc38a2, Efnb2, Plscr1, Arl4c, Nck2, Glipr1l2, Asnsd1,
Ldoc1, Trim6, Atg7, Adamtsl5, Ran, Rgl1, Sqle, Pik3r3, Stra6, Rpl7l1, Zc3hav1, Agpat4, Ssbp3, Vav3, Ddah1, Asah1, Rangap1, Rspo2, Ap2b1, Ndufa13, Bad, Pip5k1c, Ptbp1, Ica1, Dnajc5,
Dynlrb1, Vps33a, Lrrc42, Clpb, Minpp1, Scand1, Lepr, Zc3h11a, Hsp90ab1, Umps, Rnase6, Gipc1, Mon2, Smarcc2, Flad1, Tek, Klrc1, Snrpd2, Slco5a1, Trpm2, Hey2, Prdm1, Rabif, Phka2, Csrp1,
Rnf32, Bcl2l1, Prcc, Stac2, Pla2g12b, Ythdf1, Casd1, Nostrin, Hgd, Mrps10, Snw1, Tbc1d10b, Wdr75, Sirt2, Rnf146, Liph, Pld5, Rbm28, Mnt, Adam9, Dennd2a, Wrn, Tigd4, Ywhaz, Wrnip1,
Fkbp8, Rps25, Thyn1, Slc25a25, Dst, Rab27a, Smpd4, Igf1, Cnn3, Oosp1, Bag2, Rtn4ip1, Timeless, Pls3, Rarb, Vim, Rad9b, Tbc1d13, Son, Lrpap1, Myh2, Ptpn14, Zbed3, Rab21, Dhcr7,
Ppil4, Ccna2, Sppl3, Atp7b, Zmpste24, Gata6, Gpx2, Tnfrsf9, Lims2, Skap2, Usp9x, Ptges3, Cacng3, Lfng, Kti12, Hdlbp, Gsto1, Slc35b4, Ifnar1, Cops5, Pde6c, Fuca1, Pak2, Pmch, Ppp1r3f,
Dusp12, Vrk1, Usf1, Ribc1, Carf, Mcam, Tead1, Imp4, Styk1, Myd88, Kctd11, Zkscan1, Tex264, Insr, Aqp8, Hs6st1, Psmb3, Top1, Tlk2, Caskin2, Map2k5, Stoml2, Kcnj2, Arrdc3, Slc44a1,
Slc25a17, Tmed4, Rrm2, Tmed2, Igsf11, Fen1, Nt5m, Mtmr12, Enpp2, Arhgap12, Ndfip1, Huwe1, Tnfsf18, Rbbp7, Selp, G3bp2, Dapk1, Arid5b, Zyx, Xkr4, Sec24c, Sec24b, Ndufs7, Sh3bp5l, Ftsj1,
Dap, Sin3a, Ctnnb1, Vamp1, Mrpl15, Ovgp1, Gga1, Enc1, Taf7l, Sec23ip, Six1, Atg10, Ufc1, Pik3cb, Galnt11, Rhoq, Dimt1, Lrrfip1, Nme7, Larp7, Lair1, Sil1, Edn1, Plaa, Mastl,
Zscan2, Tfrc, Slc29a2, Mobp, Kntc1, Gnpnat1, Smug1, Tcf12, Edem1, Smad4, Gcnt1, Sox5, Cuedc2, Klf7, Snapc5, Znhit3, Ktn1, Eml3, Asah2, Rcn2, Smarca2, Plekha6, Slc20a1, Pcdhgc5, Mrpl34,
Map3k2, Dpyd, Dedd, B4galnt3, Lhfpl2, Cables2, Tomm40l, Spon2, Ccdc50, Kif23, Gata3, Pold3, Nudcd2, Lsg1, Tpx2, Golga4, Rsbn1, Cyb5r4, Zbtb37, Phc1, Gtpbp6, Sema4g, Ebag9, Myl6, Cstl1,
Alpk3, Mettl4, Zbtb39, Rab30, Tbxas1, Nlgn1, Lama4, Myef2, Mbp, Baiap2l1, Hdac5, Ppil3, Llgl1, Tob2, Fhad1, Smg7, Slc31a1, Dync1li1, Golph3l, Fgd3, Scamp2, St7, Egf, Fryl, Ate1,
Dusp10, Leprot, Prps2, Rpl37, Cln3, Tpp2, Sf3b3, Birc2, Nsun2, Cc2d1b, Osgin2, Cstf2, Tubg1, Kif21a, Mbl2, Tm9sf3, Smu1, Srebf1, Ets1, Ift56, Eif4b, Eif4a1, Ednra, Dhx57, Spred2,
Zc3h14, Dkkl1, Zfhx2, Utf1, Snrk, Actn1, Btf3l4, Rab17, Txndc9, Ubb, Epc1

Gene set: SOX17 20123909 ChIP-Seq XEN Mouse
Study: PMID:20123909
